Organism: Mus musculus
Source: miEAA, miRBase Seed family mature

microRNAs (1):
mmu-miR-490-5p

microRNA set: CAUGGAU
